# triokinase activity

Organism: Gallus gallus
Source: Gene Ontology annotations
Aspect: molecular function
Evidence codes: IEA electronic annotation

Catalysis of the reaction: D-glyceraldehyde + ATP = D-glyceraldehyde 3-phosphate + ADP + 2 H+.

Genes annotated directly (1):
- TKFC (triokinase and FMN cyclase): enables, IEA

Identifier: GO:0050354
Parent terms: is a kinase activity; is a phosphotransferase activity, alcohol group as acceptor
